Organism: Homo sapiens
Source: Enrichr library Rummagene signatures
Set type: gene sets mined from supplementary tables of open-access papers
Resource: https://rummagene.com/

Labelled down (22):
- TMEM102 (transmembrane protein 102)
- TCIRG1 (T cell immune regulator 1, ATPase H+ transporting V0 subunit a3)
- ZFHX3 (zinc finger homeobox 3)
- TGIF2 (TGFB induced factor homeobox 2)
- RRAD (RRAD, Ras related glycolysis inhibitor and calcium channel regulator)
- TNFRSF10C (TNF receptor superfamily member 10c)
- TNFRSF10A (TNF receptor superfamily member 10a)
- UBE2U (ubiquitin conjugating enzyme E2 U)
- SMAD1 (SMAD family member 1)
- SPTBN5 (spectrin beta, non-erythrocytic 5)
- SMO (smoothened, frizzled class receptor)
- TK1 (thymidine kinase 1)
- PRDM16 (PR/SET domain 16)
- TNFRSF10D (TNF receptor superfamily member 10d)
- SAV1 (salvador family WW domain containing protein 1)
- SRPK1 (SRSF protein kinase 1)
- TNFRSF10B (TNF receptor superfamily member 10b)
- SIPA1 (signal-induced proliferation-associated 1)
- SMARCD1 (SWI/SNF related BAF chromatin remodeling complex subunit D1)
- WWC1 (WW and C2 domain containing 1)
- ZBTB7B (zinc finger and BTB domain containing 7B)
- TBC1D16 (TBC1 domain family member 16)

Set: PMC6547541-13059 2019 1713 MOESM2 ESM.xlsx-Eig DN-Unnamed 67
Study: PMC6547541
